HS578T
Homo sapiens, Harmonizome dataset CCLE Cell Line Gene Mutation Profiles

Set type: cell line
Association: gene-cell line associations by mutation of gene in cell line
Measurement: gene mutation by hybrid capture sequencing

Genes (78):
KLK7, ADGRG4, OBSCN, ABL1, NR1H2, TP53, EPHA6, TMEM123, FLI1, LZTR1, HNF1A, VEGFC, STAT5A, NPR1, MAPKBP1, NIM1K, ADAM28, PRKAA1, TNRC6B, SIK3, CXCL12, CASP3, MAP3K1, RPS6KL1, ADAM17,
PRKD3, AKAP9, CLTCL1, PDK4, PPP3CC, GMPS, FN1, MAML3, EPHA10, EIF2B5, PLCB2, GRIA3, MAP3K14, RPS6KA5, FGFR3, CDK18, CDK11B, ALPK2, TRPS1, PDE4DIP, STK31, KALRN, STK25, MIEN1, ARID1A,
PIK3R4, PRKDC, CSF1R, TTN, NFIA, GUCY2C, NF1, PAX3, EDN1, CEP43, SULF1, PDGFRA, EDNRA, MMP1, ERCC3, AKAP12, ILK, NCAM1, EIF4E, DBF4, CTNNB1, FLT1, MAF, BTG1, EEF2K,
ITPR2, KIAA1549, RBPJ
